Transcription factor: Arntl (basic helix-loop-helix ARNT like 1)
Species: Mus musculus
Database: DoRothEA
Confidence scale: A (highest, curated) to E (lowest, predicted from motifs or co-expression)

Confidence A, positive mode of regulation (10):
Cry1, Avp, Per1, Per3, Dbp, Nr1d1, Nr1d2, Bhlhe40, Cry2, Per2
